# anterior commissure

Organism: Danio rerio
Source: FishEnrichr library Phenotype GeneRIF
Set type: genes linked to the term through PubMed papers that mention both

Genes (14):
- cxcl12a (C-X-C motif chemokine ligand 12a)
- cxcr4b (C-X-C motif chemokine receptor 4b)
- dcc (DCC netrin 1 receptor)
- fzd3a (frizzled class receptor 3a)
- ntn5 (netrin 5)
- pax2a (paired box 2a)
- prune2 (prune homolog 2 with BCH domain)
- rln1 (relaxin 1)
- robo2 (roundabout, axon guidance receptor, homolog 2 (Drosophila))
- sema3d (sema domain, immunoglobulin domain (Ig), short basic domain, secreted, (semaphorin) 3D)
- shha (sonic hedgehog signaling molecule a)
- slit1a (slit homolog 1a (Drosophila))
- slit2 (slit homolog 2 (Drosophila))
- slit3 (slit homolog 3 (Drosophila))
